Set: regulation of leukocyte activation
Species: Homo sapiens
Database: Harmonizome dataset GO Biological Process Annotations 2015
Description: Any process that modulates the frequency, rate, or extent of leukocyte activation. (Gene Ontology, GO_0002694)
Link: http://amigo.geneontology.org/amigo/term/GO:0002694
Set type: biological process

Genes (384):
ABR, ADA, ADAM8, ADK, ADORA2B, ADORA3, AHR, AIF1, AKT1, AP1G1, AP3B1, AP3D1, APLF, ATM, ATP11C, AXL, BAD, BANK1, BCL10, BCL2, BCL6, BCR, BLM, BLOC1S3, BLOC1S6,
BMP4, BPI, BST1, BTK, BTLA, BTN2A2, CAMK4, CARD11, CARMIL2, CASP3, CAV1, CBLB, CCL19, CCL2, CCL21, CCL5, CCR2, CCR7, CD1D, CD2, CD209, CD226, CD24, CD247, CD27,
CD274, CD276, CD28, CD300A, CD37, CD38, CD3D, CD3E, CD3G, CD4, CD40, CD46, CD47, CD5, CD55, CD59, CD74, CD80, CD81, CD83, CD86, CDC42, CDKN1A, CEBPB, CHRNB2,
CLC, CLCF1, CLPTM1, CNR1, CNR2, CORO1A, CRHR1, CSK, CTLA4, CTNNB1, CYLD, DHPS, DLG1, DNAJA3, DPP4, DTX1, DUSP3, EBI3, EFNB1, EGR3, ERBB2, EXOSC3, F2RL1, FADD, FAS,
FBXO7, FCER1A, FCER1G, FER, FERRY3, FES, FGF10, FGR, FLT3, FLT3LG, FOXF1, FOXJ1, FOXN1, FOXP3, FYN, GAB2, GAL, GAS6, GATA3, GLI2, GLI3, GLMN, GPAM, GPER1, GPR183,
GRAP2, GRB2, HES1, HHLA2, HLA-DMB, HLA-DOA, HLA-DPA1, HLA-DPB1, HLA-DQA2, HLA-DQB1, HLA-DQB2, HLA-DRA, HLA-DRB1, HLA-DRB3, HLA-DRB4, HLA-DRB5, HLA-E, HLA-G, HLX, HMGB3, HMOX1, HPS1, HSPD1, HSPH1, ICOS,
ID2, IDO1, IFNA2, IFNB1, IFNG, IFNL1, IGF1, IGF2, IGFBP2, IHH, IKZF1, IKZF3, IL10, IL12A, IL12B, IL12RB1, IL13, IL13RA1, IL15, IL18, IL1B, IL2, IL20RB, IL21, IL23A,
IL23R, IL27, IL27RA, IL2RA, IL31RA, IL33, IL33R, IL36B, IL36R, IL4, IL4R, IL5, IL6, IL6ST, IL7, IL7R, INHA, INHBA, IRF1, IRF4, IRS2, ITCH, ITGAL, ITPKB, JAK3,
LAG3, LAMP1, LAT, LAX1, LBP, LCK, LGALS1, LGALS3, LGALS8, LILRB1, LRRC32, LST1, LYN, LYST, MALT1, MAP3K14, MAP3K7, MAP3K8, MAPKAP1, MEF2C, MERTK, MICA, MIF, MILR1, MLST8,
MNDA, MS4A2, MTOR, MUC5B, MYB, MZB1, NCK1, NCK2, NCKAP1L, NDFIP1, NECTIN2, NFAM1, NFATC2, NFKBID, NKAP, NOD2, NR1H3, NRARP, NSD2, PAG1, PAK1, PAK2, PAK3, PAWR, PAXIP1,
PCID2, PDCD1, PDCD1LG2, PDE5A, PDPK1, PELI1, PGLYRP1, PGLYRP2, PGLYRP3, PGLYRP4, PIK3CA, PIK3R1, PLA2G10, PLSCR1, PNP, PPP2R3C, PRDM1, PRELID1, PRKCQ, PRKCZ, PRNP, PTPN11, PTPN2, PTPN22, PTPN6,
PTPRC, PTPRE, PYCARD, RABGEF1, RAC1, RAG1, RARA, RC3H1, RHBDD3, RICTOR, RIPK2, RIPK3, RNF41, RORA, RORC, SAMSN1, SART1, SASH3, SCGB1A1, SFRP1, SFTPD, SHH, SHPK, SIRPG, SIT1,
SLA2, SLC46A2, SLC7A2, SNCA, SNX4, SNX6, SOCS5, SOCS6, SOD1, SOX11, SOX13, SPACA3, SPINK5, SPTA1, SRC, STAT5A, STAT5B, STAT6, STX4, STXBP2, SUPT6H, SYK, TAC1, TACR1, TBC1D10C,
TBX21, TESPA1, TFF2, TGFB1, TGFBR2, THBS1, THOC1, THY1, TICAM1, TIGIT, TIPE2, TIRAP, TLR4, TMIGD2, TNFAIP3, TNFRSF13B, TNFRSF13C, TNFRSF14, TNFRSF21, TNFRSF4, TNFSF11, TNFSF13, TNFSF13B, TNFSF14, TNFSF18,
TNFSF4, TNFSF9, TNIP2, TRAF2, TRAF6, TSPAN32, TYRO3, UNC13D, VAMP2, VAMP3, VAMP7, VAMP8, VAV1, VAV3, VCAM1, VNN1, VSIG4, VSIR, VTCN1, WNT3A, WNT5A, XBP1, XCL1, YES1, ZAP70,
ZBTB1, ZBTB16, ZC3H12A, ZC3H8, ZEB1, ZNF335, ZNHIT1, ZP3, ZP4
